Organism: Danio rerio
Source: Gene Ontology annotations
Aspect: biological process
Evidence codes: ISS sequence or structural similarity

Genes annotated directly (1):
- znf703 (zinc finger protein 703): involved in, ISS

Further genes annotated to more specific terms (1):
tmx1

GO term: negative regulation of homotypic cell-cell adhesion
Any process that stops, prevents, or reduces the frequency, rate, or extent of homotypic cell-cell adhesion.
Identifier: GO:0034111
Parent terms: is a negative regulation of cell-cell adhesion; is a regulation of homotypic cell-cell adhesion
Regulates: negatively regulates homotypic cell-cell adhesion
Child terms with annotated genes: negative regulation of platelet aggregation (1)
